Relations of Homo sapiens C2orf69 in MSigDB transcription factor motif sets, through Pathway Commons

C2orf69 has its expression controlled by EBF2; FOXO1; FOXO4; MAZ; OR5I1; ZNF384.